Organism: Homo sapiens
Source: DIANA-TarBase v9

Targets supported by HITS-CLIP (378):
ABCA1 ACBD3 ACOX3 ACTR10 ADA2 ADGRB3 AFTPH AHCTF1 AK5 ALG5 AMOTL2 ANKFY1 ANKIB1 ANKRD12 ANKS1B AP1G1 APBA2 APMAP APPBP2 ARF4 ARHGAP12 ARHGAP35 ARL3 ARL6IP5 ARMCX1
ARPC2 ASH1L ASXL3 ATL2 ATM ATP2C1 ATP5PD ATP6V1A BAZ2A BIRC6 BLOC1S5 BLOC1S6 BLTP1 BLTP3B BMS1 BPNT2 BRD2 BRWD1 BRWD3 BTBD8 C1GALT1C1 CALM1 CAMKK2 CAMSAP2 CANX
CCDC88A CDIN1 CDK7 CDON CELF4 CHD6 CHD9 CHRDL1 CIRSR CLIP1 CLSTN2 CPD CPSF6 CSNK1G3 CTNNB1 CYBB CYP7B1 CYRIB DAPK1 DCUN1D1 DDX5 DDX6 DENR DHX29 DIP2B
DIS3L DLD DLG2 DMAC2L DMD DMXL1 DMXL2 DNAJB14 DNAJC14 DOCK11 DOCK3 DOCK7 DSCAM DST DTL DTNA DTWD1 DYNC1LI2 DYNC2I1 EDIL3 EEF1A1 EIF2S3 EIF4G2 EIF4G3 ELAPOR2
ELF2 ELL2 ENOX2 ENSG00000255330 ENSG00000258674 ENSG00000283228 ENSG00000290230 ENTREP1 EPRS1 FAM171B FAM184A FBN1 FBXL16 FBXW11 FMC1-LUC7L2 FNDC3A FRY FZD3 GABBR1 GABRA4 GABRB2 GCC2 GLRX3 GLS GNB4
GOLM2 GON4L GPAA1 GRIA4 GRM5 HAUS1 HECW1 HIBADH HIPK1 HIPK3 HNRNPL HOOK3 HSDL2 HSPA4 HUWE1 IGF1R IGF2R IGSF9B ILF2 INA IQCJ-SCHIP1 ITGA6 ITPR1 ITPRID2 ITSN2
KATNAL1 KCND3 KCNMB4 KIF1B KIT KLF9 LAMB2 LAP3 LARS2 LDHA LRP6 LRRC42 LRRC49 LRRTM1 LTBP1 LTN1 LUC7L2 MACF1 MAGOHB MAN1A2 MAP3K7 MAP3K9 MAPK10 MARCHF7 MARK1
MATR3 MBLAC2 MCF2 MED13 MEGF10 MET MICU3 MIGA1 MLLT10 MRPL55 MTCL3 MTUS1 MYH10 MYT1L NAMPT NAPEPLD NARS1 NBEA NCALD NDE1 NDUFA13 NDUFS1 NEDD4L NF1 NLN
NRIP1 NUCKS1 NUFIP2 NUMBL NUP93 OLFM1 PARM1 PCF11 PCMTD1 PDCD4 PDIA3 PDS5B PEX6 PGRMC2 PHAF1 PHLDB1 PHYHIPL PIK3CA PIK3R4 PIKFYVE PITPNB PLAGL1 PLCB1 PLXNC1 PMAIP1
PMPCA POLR1A POLR2B POU2F1 PPFIA1 PPM1H PPP1R2 PPP1R21 PPP1R9A PPP2R5A PPP3CA PPP4R2 PPP4R3B PPP6C PREP PREPL PRKCG PSMA5 PTPRR PTPRZ1 PUM2 PYGL RAD23B RALGAPB RANBP2
RAPGEF2 RASGRP1 RBM10 RBM17 RBM39 RC3H1 RC3H2 RFC3 RFX3 RGS17 RGS2 RGS22 RIF1 RORB RPS6KA5 RPS6KC1 RPS7 SALL1 SAR1B SATB1 SCAMP1 SCHIP1 SCN2A SCOC SDCBP
SEH1L SEPTIN11 SERINC5 SERPINE2 SESTD1 SETX SF3B1 SIK2 SIRT2 SLC12A6 SLC20A2 SLC25A3 SLC4A10 SLK SMC3 SMCR8 SNRNP27 SNX18 SNX24 SOBP SORL1 SOX5 SPTB SPTBN1 SRPRA
SRPRB ST6GAL2 STARD10 STARD13 STRN STX7 SYNCRIP SYNE1 SZT2 TAF15 TARDBP TBC1D14 TBK1 TBL1XR1 TCN2 TENT4B TFDP1 TFIP11 THRAP3 TIGD7 TMEM128 TMEM14A TMEM243 TMEM39A TMEM50A
TMTC4 TNIK TRAK2 TRAM1 TRIM44 TRIP12 TTC3 U2SURP UBE2E1 UBE4B UBN2 UBQLN1 UBQLN2 UBR3 UFL1 UNC80 UPF2 UQCRB USH2A USP14 USP15 USP33 USP34 USP53 USPL1
VAPB VCP VPS13C VPS45 WASHC2A WDR55 WDR7 WDSUB1 WHAMM WRNIP1 XPO7 XRCC5 YIPF6 YRDC ZBTB1 ZBTB10 ZBTB18 ZC3H14 ZCCHC24 ZDHHC23 ZFC3H1 ZFHX4 ZFYVE9 ZMYM3 ZNF483
ZNF780B ZNF862 ZW10

microRNA: hsa-miR-1264
